GO term: inositol phosphate biosynthetic process
Species: Saccharomyces cerevisiae S288C
Database: Gene Ontology annotations
Description: The chemical reactions and pathways resulting in the formation of an inositol phosphate, 1,2,3,4,5,6-cyclohexanehexol, with one or more phosphate groups attached.
Identifier: GO:0032958
Synonyms: inositol phosphate anabolism; inositol phosphate biosynthesis; inositol phosphate formation; inositol phosphate synthesis
Parent terms: is a inositol phosphate metabolic process; is a polyol biosynthetic process; is a organophosphate biosynthetic process
Aspect: biological process
Evidence codes: IBA biological aspect of ancestor; IDA direct assay; IEA electronic annotation; IMP mutant phenotype; RCA reviewed computational analysis

Genes annotated directly (6):
- ARG82 (inositol polyphosphate multikinase): involved in, IDA PMID:10574768; IDA PMID:11311242; IEA; IBA; 1 more
- DDP1 (polyphosphatase DDP1): involved in, RCA
- IPK1 (inositol pentakisphosphate 2-kinase): involved in, IMP PMID:10390371; IDA PMID:10960485; IMP PMID:10960485; IBA; 1 more
- KCS1 (inositol polyphosphate kinase KCS1): involved in, IDA PMID:10574768; IMP PMID:11956213; IDA PMID:17412958; IEA; 2 more
- PLC1 (phosphatidylinositol phospholipase C): involved in, IMP PMID:10390371; RCA
- VIP1 (inositol polyphosphate kinase VIP1): involved in, IDA PMID:17412958; IBA; IEA; RCA
